Compound: PD015130
Species: Homo sapiens
Database: Probes & Drugs

Targets (10):
- HSD17B10 (hydroxysteroid 17-beta dehydrogenase 10): biochemical pActivity 5.5
- CHRM1 (cholinergic receptor muscarinic 1): biochemical pActivity 7.15
- KDM4E (lysine demethylase 4E): biochemical pActivity 4.8
- ADORA1 (adenosine A1 receptor): biochemical pActivity 6.3; cellular pActivity 5.87
- BLM (BLM RecQ like helicase): biochemical pActivity 6.55
- ADORA2A (adenosine A2a receptor): biochemical pActivity 6.34
- CYP1A2 (cytochrome P450 family 1 subfamily A member 2): biochemical pActivity 5.7
- ADORA3 (adenosine A3 receptor): biochemical pActivity 6.3
- ADORA2B (adenosine A2b receptor): biochemical pActivity 5.72; cellular pActivity 5.8
- NPSR1 (neuropeptide S receptor 1): biochemical pActivity 6.6
